Organism: Xenopus tropicalis
Source: Gene Ontology annotations
Aspect: molecular function
Evidence codes: IBA biological aspect of ancestor; IEA electronic annotation

Genes annotated directly (3):
- hexb (hexosaminidase B (beta polypeptide)): enables, IEA; IBA
- hexd (hexosaminidase D): enables, IEA
- hexdl (hexosaminidase D like): enables, IEA

GO term: beta-N-acetylhexosaminidase activity
Catalysis of the hydrolysis of terminal non-reducing N-acetyl-D-hexosamine residues in N-acetyl-beta-D-hexosaminides.
Identifier: GO:0004563
Parent terms: is a hexosaminidase activity
